Organism: Caenorhabditis elegans
Source: Gene Ontology annotations
Aspect: biological process
Evidence codes: IBA biological aspect of ancestor; IGI genetic interaction; IMP mutant phenotype

Genes annotated directly (11):
- mnr-1 (Menorin): involved in, IGI with kpc-1 PMID:26974341
- Y92H12A.2 (E3 ubiquitin-protein ligase;HECT-type E3 ubiquitin transferase): involved in, IBA
- dma-1 (LRRCT domain-containing protein): involved in, IGI with kpc-1 PMID:26974341
- unc-116 (Kinesin heavy chain): involved in, IGI with bicd-1 PMID:21205795; IMP PMID:21205795
- dli-1 (Dynein light intermediate chain): involved in, IMP PMID:21205795
- kpc-1 (Furin-like protease kpc-1): involved in, IGI with mnr-1 PMID:26974341; IGI with dma-1 PMID:26974341; IGI with sax-7 PMID:26974341
- hecw-1 (E3 ubiquitin-protein ligase hecw-1): involved in, IBA
- lect-2 (Leukocyte cell-derived chemotaxin-2 homolog): involved in, IMP PMID:27451901; IMP PMID:27705746
- bicd-1 (Protein bicaudal D homolog): involved in, IGI with dhc-1 PMID:21205795; IGI with unc-116 PMID:21205795; IMP (occurs in PVD; occurs in FLP) PMID:21205795
- dnc-1 (Dynactin subunit 1;Dynein associated protein domain-containing protein): involved in, IMP PMID:21205795
- dhc-1 (Dynein heavy chain, cytoplasmic): involved in, IGI with bicd-1 PMID:21205795; IMP PMID:21205795

Further genes annotated to more specific terms (2):
- grdn-1 (Girdin homolog)
- lin-44 (Abnormal cell lineage protein 44)

GO term: regulation of dendrite morphogenesis
Any process that modulates the frequency, rate or extent of dendrite morphogenesis.
Identifier: GO:0048814
Parent terms: is a regulation of anatomical structure morphogenesis; is a regulation of dendrite development
Regulates: regulates dendrite morphogenesis
Child terms with annotated genes: positive regulation of dendrite morphogenesis (6)
